Organism: Homo sapiens
Source: Enrichr library Rummagene kinases
Set type: gene sets mined from supplementary tables of open-access papers
Resource: https://rummagene.com/

Genes (49):
ABCE1, MAP2K1, CRP, GNPTAB, NAV1, MAP2K2, HMGB1, NEK2, SMAD3, RYK, MKNK2, ARHGAP9, VCP, TNIP2, PDCD6IP, DCC, CEP350, CTSD, CUL7, TOB1, SUPT20H, ARRB2, MAPK3, ENAH, FHL2,
NOTCH1, TNIP1, TP53BP1, MKNK1, MTIF3, CIC, RPS6KA2, MICOS10, MTPN, RPS6KA1, DUSP1, GAPDH, ALK, DAPK1, PTPRR, IFI35, TP53, PEA15, BARD1, PRPSAP1, RPS6KA3, EGLN3, ECT2, ID2

Gene set: PMC4951236-oncotarget-07-17608-s003.xlsx-Sheet1-Supplementary Table 2 Binders Of MAPK1 Predicted By OncoBinder Or Coexpression-based Algorithms MAPK1
Study: PMC4951236
